Organism: Mus musculus (genes given as human orthologs)
Source: Harmonizome dataset Allen Brain Atlas Adult Mouse Brain Tissue Gene Expression Profiles
Set type: tissue
Association: gene-tissue associations by differential expression of gene across tissues
Measurement: gene expression by in situ hybridization

High expression (843):
KRT81, PAX8, FBXO24, MC4R, SPATC1L, CDKN2AIP, LOC100129361, THG1L, HOXB6, PFKFB1, CITED2, ING5, NAT10, PCDHB2, VARS2, PODN, FNDC7, ECI2, KMT2B, SYNE4, MRPL37, SLC60A2, CHIC2, GADD45B, C16orf54,
LRIG2, RTP1, PPP2R5E, TIMM21, PTGFR, SART1, PLA2G12A, DDA1, IQGAP3, EP400, TICAM2, GPANK1, SPATA22, NMU, LRP12, CAPG, PLA2G2D, SKA1, RAB38, F2RL2, ANKRD13C, GALNT6, GABRA2, PLCD4, UGT2A3,
GEN1, GIMAP1-GIMAP5, ADAM32, HIKESHI, GNA13, FBXO36, CBX1, TNS4, CACNA2D4, CENPL, STPG3, GSC, PTRH1, CHRNE, FNBP4, CTR9, E2F4, MAT1A, OSER1, BACC1, SHLD2, EBF3, POLD3, TNNI2, TAS1R3,
DMRT3, POLM, ZNF646, PPAN, SLC40A1, TRIM29, CMC1, IVD, IL17D, SEMA6B, GEMIN7, ATP9A, BCL2L15, CD38, SERPINB1, PAQR3, DEF6, ARSI, LITAF, HOXC6, TLCD3B, ITGB1BP2, OSGEPL1, ATG16L2, FBN2,
SPICE1, YOD1, TCEANC2, KIF6, EVI2A, FASTKD1, DLX3, CCDC102A, HAND1, NUBP1, HOXB5, NFAM1, MICU3, CETN2, DDIT4, RARRES1, CEP57L1, CCDC59, CCT7, ZNF24, JMJD6, PIK3R6, AFM, NUDT17, GP2,
CPVL, ASXL2, TBC1D12, DIP2B, MUM1, CCDC87, ELAC2, COXFA4L3, NDUFA12, GABPB1, NAT9, ZNF212, SMIM3, MZT1, SCUBE3, RRH, VEGFA, CITED1, TCAF2, RUVBL2, RALBP1, FBXO7, KANSL1L, CNFN, SLC22A8,
ZNF585A, CFAP77, HIGD1A, NR1H2, MIDEAS, TGFBRAP1, KIAA2013, ASB6, MPZ, ZNF384, ADGRE5, IKZF4, UBTD1, TBCB, FAM171A2, TRIM37, SALL3, ATP6V1G1, PTGER4, RGS10, PNLIP, CYB561A3, VWA5A, FUT7, TRMT2B,
CORO6, NKIRAS2, AK8, NSMCE2, LYZL6, RALGPS1, AMOTL2, DPYS, RBM12, RBM19, CAMKMT, KLHL40, HOXA5, DUSP28, ADAMTS5, CBLIF, KCNQ1, TMED6, TXLNG, C14orf93, OLR1, BAZ1A, ZNF280C, GRIK4, FGFRL1,
CAMTA1, KIAA0930, ADAM7, GLUD1, SPATA20, SLC25A30, NEK4, CNOT6, MLXIP, CLUH, BAZ1B, ADAMTS20, KIF3B, REEP4, HNRNPH2, PLK1, BICD2, SERTAD3, EID2B, USP31, PCDHB3, ZNF438, INTS6L, GFER, TRPM2,
INTS2, DCAF10, MISP, ANKRD16, FAF1, ACTR10, CD274, SEPHS2, KRT79, SMCR8, POC5, SHROOM2, CREB3L1, SLC34A1, SLC44A1, TOR1AIP1, HAPSTR1, SSTR5, HOXA2, SAMD4A, ERBB3, TEN1, KCNA1, TRIM2, GPX5,
LPAR6, SEPTIN14, SEMA5B, MBP, RILP, CYP4F8, CCR7, SLC12A5, EPC1, SSRP1, SKA2, DBX2, IL18RAP, IQCB1, LARP4B, CDX2, C1orf159, ABTB1, KIRREL1, MAPK13, ADCY4, H2BC18, HSP90AB1, GLYAT, PGBD1,
SMNDC1, BCL7B, HMGCLL1, MRPL45, SNRPD1, STAC2, FBLN7, ELMOD3, PPHLN1, UBXN7, PAIP2, STUB1, BICRA, TSHZ1, EPS8L1, GBX1, VWA5B2, ZNF764, ADAD2, ZNF559-ZNF177, CST9L, GLP2R, MCM5, SLC22A6, PCDHB11,
HOXB2, TLR7, CBFA2T2, STAT5A, PRICKLE3, GIMAP6, EAF1, FLVCR2, ARPC5L, CFAP300, CLGN, ADGRG3, TNFRSF1A, MORC4, GOLT1B, SFMBT2, CHRNA1, IL17F, IBSP, RSAD1, C6orf118, TBX20, SEPTIN1, SH2D4A, PRKD1,
ACBD6, TSEN2, SUPT16H, ERICH6, SIAH2, HMGXB4, EPHB4, MOS, ZNF354C, MRTO4, ENGASE, ZKSCAN1, CHD6, MEDAG, NPPC, TERF2IP, TAF13, RALGAPA1, HOXA4, ZKSCAN2, ZNF654, DCLRE1A, H2AJ, ZSWIM8, GLDN,
GMNN, LYG1, HSDL1, ST6GALNAC1, FGF12, OGFOD2, ABRAXAS1, TROAP, RASAL3, C5orf47, ZNF383, CRACR2B, FYTTD1, STAR, SLC71A2, SLC36A4, CPLANE2, TMEM171, PI4K2A, PDLIM2, ABCA5, C9orf50, GATA2, LINGO4, CYBC1,
RPS20, SH3TC1, EIF3A, PPWD1, DENND5B, LYSMD2, CAMSAP3, MBNL1, GJA8, SHMT2, TAS2R41, RHOF, GFOD2, ZDHHC1, HORMAD2, RC3H1, PPEF1, CNOT11, HABP4, JAKMIP2, ENTPD7, IFT88, CYP26B1, IMPDH1, NOAZFP,
FOXI2, SRM, HIBCH, ZZZ3, DPP9, SPZ1, SEPTIN10, EBF1, RANBP17, FAM151B, PDZD8, FNDC3A, BRWD3, TKFC, PRKCQ, HPD, LDLRAP1, ADAM9, ZCCHC24, TFAP2A, APLN, IKZF1, AASS, CFAP69, KRT26,
ERBB2, NT5DC1, AAMDC, ITPKC, ZNF569, RUNDC3B, RAB32, ZUP1, PCDHB15, RPL7A, HSD17B1, GRK2, C1orf216, FOXR2, DRAM2, FAM168B, OR6B1, ZNF511, SALL2, CFD, IL4R, IKZF3, STK35, URGCP, CLEC4A,
SLC12A9, CDH3, USP51, COIL, PRELID3A, FOXD1, TAF1B, KIF13B, ANKRD11, MAGEA11, POU3F2, TLE5, SLC16A11, SNPH, CCDC120, ERICH6B, ASIC1, HTR5A, PROX2, UGT8, NAP1L2, TMC8, WNK1, EPHA10, TTC33,
PTHLH, CCDC121, C19orf81, SCN4A, PLIN4, HERC2, DDX19B, GPR152, ULK1, TSC1, LRP3, DOCK8, GHITM, CASP3, RHBDD3, UACA, HIGD1B, SLC45A4, ARID4B, TTLL1, EMID1, SZRD1, KCNIP1, RSPO4, CREB3L2,
N4BP2, PKMYT1, HSPB7, RGCC, PHF12, ZNF292, DCAF12L2, ESPNL, PRPF6, MOB1A, IL33, SETD1A, RBMX, BFSP1, KBTBD11, DELE1, EHBP1, NFS1, SUN5, MECR, MRPL13, BAZ2A, TBC1D2, DPYD, GAS2,
ARHGEF6, GRIP2, SACK1B, TIRAP, LSM1, PHF21A, ASB12, CDYL, KIF15, NXF1, CFAP263, GRIN1, NDC80, HOXB1, DIDO1, PSIP1, CHP2, GJB5, PIGO, TSPYL5, CBX3, ASPG, TIMM9, ZBTB37, NECTIN4,
IWS1, CAPN5, TRNAU1AP, B3GALT5, C14orf39, CCR5, SLC9A1, LPAR4, KCNV1, SCFD2, KCNK5, ETV6, FLYWCH1, DNM1L, GNAZ, KDM3B, PNPLA5, MIER3, MFSD8, LOC102723545, MPHOSPH10, G6PC2, ACSF3, SYDE1, ASPRV1,
MPC1, FCHSD2, RIBC1, HNF1B, TNRC18, DHCR7, CPM, BRMS1, CARD19, RNASEH2A, KLC4, ADGRL2, ABCG1, GDF7, BRICD5, TOPORS, MPP1, DVL2, ISX, C16orf95, ISY1-RAB43, SLC35G1, ASCC3, BEGAIN, TRIP4,
DKC1, DCAF15, RETREG3, MAIP1, CPPED1, ZNF729, CLDN17, CRAMP1, NEURL3, GARIN2, AHCYL1, EML4, TSPYL4, CA5B, GATA3, MMP25, TCERG1L, GHRH, FN3K, MAP1A, VASH2, GALNT5, GNPDA1, KCNH5, UCK2,
MED23, PTTG1, LIPT2, ENDOV, SEC14L4, KARS1, PTCRA, ERCC4, TNFSF13B, RIGI, GPR151, NOXA1, BDKRB2, GAB3, PEX10, PSTPIP2, SLC25A38, ARID5B, TMEM273, PLCH2, PSMD6, CA14, NR1D2, ZCWPW2, GALR3,
FAM161A, PBRM1, DOK3, GLOD5, TC2N, RNASEH2B, C1orf116, KCNAB3, CRLF2, ACER2, SNED1, MRM1, EIF1AY, GM2A, GABRA3, LRRIQ3, LOC100505478, AOAH, PIGZ, H2AZ1, LOC101928991, RASSF7, POLA1, ESRP2, E2F5,
NFE2, GUSB, IQCF5, NARS1, HBP1, ST8SIA1, LPCAT2, HHIPL1, ACSS2, CIAO1, EFCC1, GPR108, ALG1, TNFSF12, AGTRAP, HTRA4, LRIG3, TRAPPC3, GPR84, KAT2B, C18ORF21, YWHAZ, EZH2, RIN2, RAB3A,
TIFA, HOXC4, PGLYRP1, SEC24C, GUCA2A, RNF157, PPP2R1A, SLC38A9, PYCR3, CCNA2, SULT1B1, BHMT2, PAQR9, ZNRF2, NFE2L2, ARHGAP17, GXYLT1, DNASE1L1, MTM1, IFFO1, SDHAF2, ERMARD, PTPRE, PREPL, TMEM242,
CARNS1, MAPK6, SMIM19, TAF1D, CA13, EXOC1, OARD1, ZCCHC7, XPA, ZFAT, CHGA, GJD2, ITGA2, FAAP20, USP36, WNT5B, APOBEC2, SPTA1, MED22, EIF1AD, PYGO2, FOXL1, ALMS1, CLCA2, PHLDA2,
TRABD, ARHGAP23, LCAT, PGAP1, MRAP2, PCMTD1, RPL6, ABCC10, PKNOX1, SVIP, ZC3H12C, RIMS2, PRDX1, DDX17, RNASE6, CNTNAP2, ZMAT1, SRGAP2, ZFAND1, ARRDC3, NXPH4, MROH6, SLC25A33, NSD1, FBXO31,
FYRD1, ELOVL3, GP1BA, POLG2, UGP2, GPR137C, MED28, PRKAR1A, DMRTC2, INPP5B, PTGIR, TCF7L1, MBD1, FUNDC1, HEPH, CCSER1, BCL2A1, P3H4, MEIS3, COX11, ATF4, ADRA2C, CCNO, ALKBH6, ACR,
THUMPD2, TOMM40, CHRNG, BARX1, GBF1, PTPN7, CNTRL, RAD21, HTRA2, DHX38, DNTTIP2, MRPS6, TLK2, OPRK1, FHIT, FANCB, PGAP3, TIMM8B, MYO6, SPATA9, PHOX2B, TMEM86B, TMEM68, RUNDC1, WNT1,
ZNG1A, C2CD3, HDAC5, OIT3, RGS19, TGM1, FAP, RAB28, TIFAB, POFUT4, TMEM234, OR8H1, WDTC1, OSBPL7, C6orf136, SF3B4, HOXC12, MMRN2

Low expression (737):
PPRC1, P4HA1, PRR12, SETDB2, ARMCX2, MFRP, CYB5R4, MID1, CYP17A1, EEF1B2, WDR5, YBX1, FERMT2, FERRY3, CTXN2, TMA7, USP46, KBTBD7, PCGF1, KBTBD2, TRMT44, ALDH3A2, TBXT, SLC12A7, IL4,
PHYKPL, CCDC28A, CNOT6L, SYNGR1, UBE2A, MDFI, NUDT1, EDEM3, COL6A2, SPCS1, RAD54L, CDC42EP2, GAST, NDUFS4, ATP6V1F, NRARP, LRRC8D, USE1, UPF1, SAYSD1, ZHX1, ATG13, PPP1R9A, WDR74, CCDC178,
FGD5, CYB561D2, RAB1A, RAC3, RCHY1, EXOC7, RAB11FIP3, CCDC117, DCT, NDUFAF3, ANKS3, BARX2, XYLT2, RNASEK, ERP44, GMEB1, TSPAN31, MFSD11, CBY1, PIK3C2G, AVPR1A, ELAPOR2, EIF4E2, FEM1B, MCRIP1,
FCF1, ARID3B, HSD17B10, TSNAX, TRPT1, ACAD10, TMEM183A, SLC25A27, FIBIN, ST6GAL2, PKM, SIL1, APEX2, DNAL4, CYC1, TLE3, RPS3, TRAPPC14, AGR3, VPS11, ZNF25, ZNF790, FBXW11, PDCD6, TNR,
STX5, RAB11FIP4, HBS1L, TMCO6, TMEM38A, VPS26A, AK9, LOC81691, EGFL7, DTX2, BBS4, EGLN2, KIF23, TM9SF3, OR10W1, HDGFL2, RTCB, SLC30A1, OLFM4, ATXN7L1, DCTN4, CHAC2, ATAD1, NPEPL1, AICDA,
NR2C1, IVNS1ABP, MITD1, RNF14, VCF1, MMS19, CD69, MYG1, DYM, XTBD1, ASXL3, ACER3, GPR142, FGD6, RNF10, ECT2, WDR26, UBE2K, USP4, DOHH, NFYB, CAMSAP2, MIOX, STON2, MTFR1L,
RIT1, KLHDC8B, NEK7, MTMR9, ENPP5, BEX1, ME2, DVL1, PROX1, PRSS45P, GLT6D1, PHF13, MGAT1, OSBP, ZFP28, SLC1A5, DCTN3, NPAS1, PXDN, LLGL2, MTTP, CFP, NIN, TBC1D10C, EXOC4,
MTMR10, EIF2S1, PCBP4, USF3, PSMB4, PCDHGB4, TMBIM6, TMEM192, TEPSIN, PTPRN2, ADIPOQ, SMAP2, DBX1, DLGAP4, ARCN1, SLC25A32, CSNK1E, ABCA13, LYRM4, CHURC1, SLC25A42, CREB3, BTBD7, ARPC3, CMTR1,
SETX, TPST1, FMC1, ENOX1, MCFD2, RBPMS2, SELENOW, MCM4, MISO1, EXOSC7, ANXA13, TMED3, RSPH3, RCOR2, SAMD4B, SLC25A21, PADI6, CLSTN3, ALDH6A1, POU2AF1, SFXN3, CCNK, METTL22, SH3D19, SLC26A2,
PANK1, PHYH, GIGYF2, TLN1, RAB24, PIK3R4, PTH, VGLL2, ESYT2, ARHGAP20, MAU2, SLC35D1, TUBGCP6, TMEM138, PACSIN1, RHBDL1, CNPY4, ETFDH, HECW2, SMPD1, SNX6, BTAF1, HEPHL1, KLHL20, TMEFF2,
PRKRA, LRRC57, SUPT6H, DDB2, MAGT1, SLC9A5, WWP2, ALKBH3, PUSL1, PSMA1, TRIR, CGAS, SLC25A19, NACC1, AMMECR1L, LRTM1, PTGS2, TBC1D8B, BORCS5, FCRLA, ZNF410, POLB, RPAP3, CORT, IQUB,
XPNPEP1, ZNF280D, SHPK, BANF1, PTP4A3, RSPO1, PM20D1, IAH1, CNTNAP3, TUBGCP3, CUL7, RNASE2, OR6A2, TSKU, ANTXR1, MAP9, RPL22, NCOA3, PKP4, TSGA13, ACTG1, TMEM237, PGRMC2, LIN37, MYOM3,
MFSD2B, PRR9, COQ7, CDIPT, GRAMD1A, RAB33A, H2AZ2, TNFRSF17, FYB2, COTL1, PHETA2, LRRC41, SLC1A7, ARL2BP, GTF2H1, ERI1, MTA1, C1orf185, FHIP2A, DAB1, SLC30A8, UBALD2, SNAP29, EXOSC10, SPATS2,
TSPAN33, DPY30, SACK1C, WRNIP1, MN1, DLX5, TNFSF15, RANBP1, MARCHF10, RPL31, ZDHHC2, SH2D3C, POLL, OR2C1, ZNF236, SELL, COMMD10, PDCD4, TM9SF1, VAMP3, NSUN4, MAGEB18, ANGEL2, ERCC1, COL23A1,
IQCK, WNT6, PDZD11, TWF2, NME6, CDPF1, SNCG, SPEF1, RPL13, HERC1, TOE1, DHX30, RRAS2, ZAP70, AAAS, NUDC, DCAF13, PRR14, PI4KA, ARPC1A, LACC1, MORN4, AP1G1, CYBB, BBS9,
RBM12B, DENND3, ANKRD29, CANX, SFXN2, SAXO4, MERTK, MYCBP, MMP21, EFCAB11, PPP1R11, AS3MT, RBM34, AMD1, MEA1, SLC2A12, HEY1, CDK5RAP3, SQLE, FXR1, CCNL1, RIPPLY2, EMC3, ACAD8, ADAMTS15,
STAT6, SV2B, APOF, TSPOAP1, ARHGEF11, GNAO1, VAMP4, TBCK, MRPL35, EEF1AKMT2, FOXP4, MRPL38, MBD3, CRTC3, SNTG2, TCTA, TRIT1, DSTYK, SAP30BP, UTP15, NDUFA7, DRAP1, CDK2AP2, SPRED1, CTSC,
SSX2IP, SAV1, RPS14, EXTL1, EPHX1, ZNF180, SYT9, DNAH5, FER, COMMD3, MICOS10, TMTC3, SLC23A3, PRPH2, GAS2L1, YIPF5, FOXO3, CRABP1, DDX39A, ZNF648, PPP1R1B, CLRN3, COG2, TRMT2A, LTK,
DDR2, TMEM176B, TECPR2, GTF3C2, LAMP2, ANKRD23, SH3YL1, RFX2, GABRA1, GJA5, RIBC2, CTBP1, CCDC97, ACTL6A, PTPRO, TRIM55, FLRT1, METTL18, SLC39A10, TOP3A, CYP11A1, SNX10, RPL19, FMO1, RIPK3,
HYCC1, PSME3IP1, PPIL6, BLVRB, SAMD11, SEMA3C, TSPAN10, NELL2, AGO3, CBX7, C10orf53, MTIF2, SEC13, CPA3, ZCCHC17, APOL6, AMT, SMURF2, SHMT1, CLCC1, PMM2, SERAC1, MFAP3, NR2C2, NHLRC2,
ZW10, CA4, SDHC, ADNP2, SH3RF2, TMEM164, ILK, KCNA4, CAAP1, TMEM177, DSG4, WBP1, NDEL1, FABP1, FBXO8, NPEPPS, XPO1, PRDM9, TOR1A, CACNG8, ZWINT, NOTCH4, ZNF565, EIF3L, GRIP1,
LACTB2, SFI1, GSTP1, DYNC1LI1, NT5DC3, RAD9A, C1orf21, PEA15, CFLAR, MATN4, MED27, FAM110A, DIPK1C, VPS26B, VWA3A, FTSJ3, FGA, MDM4, SOS1, UPB1, CALHM2, COMT, DNAJA3, OR9Q1, NEDD8,
SLC26A4, NDUFB9, CHST10, TAGAP, SUCO, ROPN1L, NOX4, TMEM204, CHCHD3, FMN1, CPXM2, PLIN5, AGO1, GRN, KATNAL1, AHR, DCAF12, BCAT2, VPS33A, ZNF641, LARP1, MADD, CYP46A1, GSK3B, ZBTB2,
TGIF2, ETFBKMT, UNC45A, YIPF3, IHO1, API5, PEX26, MIEF2, REL, FGF16, SLC27A3, INO80, OXSM, HYOU1, OSBPL2, DNAJC14, CECR2, TVP23B, METTL16, ZC2HC1B, ZNF644, LOXL3, VANGL1, A1CF, CD247,
STRAP, KCNK7, HM13, SDK2, ASB1, PKHD1L1, CCSAP, NAGPA, SPINT1, COPZ2, TM4SF5, PLPP2, LMBRD1, ATP10B, TMEM201, NLGN3, BOC, DNAJB11, NIBAN1, TMEM209, BNIP5, SLC50A1, ME3, OR10J5, TMED10,
TCTN2, PTDSS1, LZIC, RGMB, POMGNT1, GLB1, TFCP2L1, UCK1, HSD3B7, RAP2A, METTL27, TFAM, TRPM6, NME7, NAT8B, MRPL27, MTCH1, WASHC5, GOLM2, DCTN2, MAPK8IP1, KRI1, RPS21, MPPED2, STOX1,
KLHL34, LRRC10, FBXL21P, FUNDC2, CD9, SRSF3, SLCO4C1, THUMPD1, TAPBPL, NTN4, MORC1, ACKR2, RPL11, EIF2B2, SMAD3, GUCY1B1, ATP13A1, MCM2, CABIN1, SPRYD3, MRPL50, LDHC, CCDC39, TMX2, GPR50,
SFSWAP, SLIT3, UQCC2, KIF18A, QSOX2, ARHGEF17, SENP2, GRK6, C2CD5, NME3, RAB33B, MGAM, INHA, PEX3, SMG7, TMEM38B, PIGY, TUT4, KDM4C, CUZD1, POU5F1, KBTBD4, ARFGAP2, ATP6V0D1, STX17,
SENP6, XKR5, UQCRC2, CIB2, LIN52, VTI1B, TMEM50A, LUM, CREBBP, FH, CEACAM20, TUBGCP5, SYT8, CAMKK2, CGREF1, FUBP3, NBEA, CAPN9, CTNS, RUFY4, CD320, SLC61A1, PPM1M, TOLLIP, PIANP,
UBE2H, NUS1, ZNF286A, THEMIS, ZXDC, ELF1, AVL9, PKIA, ZFAND6, TGDS, RAD9B, SERPINB8

Set: Spinal nucleus of the trigeminal, caudal part
